# positive regulation of nephron tubule epithelial cell differentiation

Organism: Homo sapiens
Source: Gene Ontology annotations
Aspect: biological process
Evidence codes: IEA electronic annotation; IMP mutant phenotype; ISS sequence or structural similarity

Any process that activates or increases the frequency, rate or extent of nephron tubule epithelial cell differentiation.

Genes annotated directly (3):
- LHX1 (LIM homeobox 1): involved in, ISS; IEA
- CD24 (CD24 molecule): involved in, IMP PMID:16885410
- PROM1 (prominin 1): involved in, IMP PMID:16885410

Identifier: GO:2000768
Parent terms: is a positive regulation of epithelial cell differentiation; is a regulation of nephron tubule epithelial cell differentiation
Regulates: positively regulates nephron tubule epithelial cell differentiation
